# medial cortex

Organism: Candida albicans SC5314
Source: Gene Ontology annotations
Aspect: cellular component
Evidence codes: IBA biological aspect of ancestor; IEA electronic annotation

A medial cortical band overlaying the nucleus which acts as a landmark for contractile ring positioning and plays a role in cell cycle regulation.

Genes annotated directly (5):
- CAALFM_C108840WA (uncharacterized protein): is active in, IBA
- CAALFM_C207640WA (uncharacterized protein): is active in, IBA
- RVS161 (amphiphysin-like protein): located in, IEA | is active in, IBA
- RVS162 (Rvs162p): is active in, IBA
- RVS167 (amphiphysin): located in, IEA | is active in, IBA

Genes annotated directly: located in, IEA (20):
- SAC6 (fimbrin)
- COF1 (cofilin)
- MOB1 (Mob1p)
- ARP2 (actin-related protein 2)
- CAALFM_C113690CA (SNAP receptor)
- GIN4 (protein kinase)
- RGD3 (Rgd3p)
- SAC7 (Sac7p)
- WAL1 (actin-binding protein)
- MYO5 (myosin 5)
- PFY1 (profilin)
- RHO1 (Rho family GTPase)
- KIN2 (serine/threonine protein kinase)
- CAALFM_C401950WA (F-actin-capping protein subunit beta)
- CAS4 (Cas4p)
- CAALFM_CR07190WA (uncharacterized protein)
- BNI1 (formin)
- CDC3 (septin)
- MYO2 (myosin 2)
- MYO1 (myosin 1)

Further genes annotated to more specific terms (7):
- CAALFM_C600260WA (ubiquitin-conjugating protein)
- HOF1 (formin-binding protein)
- SEC2 (guanine nucleotide exchange factor)
- CDC10 (septin)
- IQG1 (Iqg1p)
- CDC12 (septin)
- MLC1 (Mlc1p)

Identifier: GO:0031097
Synonyms: medial ring
Parent terms: is a cell cortex region; part of cell division site
Child terms with annotated genes: medial cortex septin ring (3); medial cortical node (7)
